Organism: Homo sapiens
Source: Harmonizome dataset HMDB Metabolites of Enzymes
Set type: metabolite
Association: protein-metabolite associations by manual literature curation
Measurement: association by literature curation

Genes (34):
- APOA1 (apolipoprotein A1)
- APOA4 (apolipoprotein A4)
- APOA5 (apolipoprotein A5)
- APOB (apolipoprotein B)
- APOC3 (apolipoprotein C3)
- APOE (apolipoprotein E)
- CD36 (CD36 molecule (CD36 blood group))
- CEL (carboxyl ester lipase)
- CES1 (carboxylesterase 1)
- CETP (cholesteryl ester transfer protein)
- CPT1A (carnitine palmitoyltransferase 1A)
- CPT1B (carnitine palmitoyltransferase 1B)
- CPT2 (carnitine palmitoyltransferase 2)
- DGAT1 (diacylglycerol O-acyltransferase 1)
- DGAT2 (diacylglycerol O-acyltransferase 2)
- LIPA (lipase A, lysosomal acid type)
- LIPC (lipase C, hepatic type)
- LIPE (lipase E, hormone sensitive type)
- LIPF (lipase F, gastric type)
- LIPG (lipase G, endothelial type)
- LPL (lipoprotein lipase)
- MGLL (monoglyceride lipase)
- MOGAT1 (monoacylglycerol O-acyltransferase 1)
- MOGAT2 (monoacylglycerol O-acyltransferase 2)
- MOGAT3 (monoacylglycerol O-acyltransferase 3)
- MTTP (microsomal triglyceride transfer protein)
- P4HB (prolyl 4-hydroxylase subunit beta)
- PLB1 (phospholipase B1)
- PNLIP (pancreatic lipase)
- PNLIPRP1 (pancreatic lipase related protein 1)
- PNLIPRP2 (pancreatic lipase related protein 2 (gene/pseudogene))
- PNPLA3 (patatin like domain 3, 1-acylglycerol-3-phosphate O-acyltransferase)
- PNPLA4 (patatin like domain 4, phospholipase and triacylglycerol lipase)
- SLC27A1 (solute carrier family 27 member 1)

Gene set: TG(14:0/18:4(6Z,9Z,12Z,15Z)/20:0)
Link: http://www.hmdb.ca/metabolites/HMDB42785
